Pathway: porphyrin metabolic pathway
Species: Rattus norvegicus
Database: Rat Genome Database Pathway Ontology annotations
Description: Those metabolic reactions involved in the synthesis, utilization and/or degradation of porphyrins. Porphyrins represent a group of heterocyclic macrocycle organic compounds. Many are naturally occurring and one best example is the red blood cell heme pigment.
Identifier: PW:0002285
Parent terms: is a porphyrin and chlorophyll metabolic pathway
Child terms with annotated genes: heme metabolic pathway (12)
Evidence codes: ISO sequence orthology

Genes annotated directly: ISO from SMPDB (14):
Alad, Alas1, Blvra, Cox10, Cox15, Cpox, Fech, Ftmt, Gusb, Hmbs, Hmox1, Ppox, Urod, Uros

Further genes annotated to more specific terms (3):
- Alas2 (5'-aminolevulinate synthase 2)
- Slc25a38 (solute carrier family 25, member 38)
- Tspo (translocator protein)
